LINC00456
Homo sapiens, Enrichr library lncHUB lncRNA Co-Expression

Set type: genes whose expression correlates most with the named gene across public RNA-seq samples
Resource: https://amp.pharm.mssm.edu/lnchub/

Genes (100):
ABCB5, ABL2, AMMECR1L, ANKS1A, ANXA5, AP1S2, ARHGEF11, BTN2A2, C10orf90, CABLES1, CALU, CAPN3, CDK2, CHCHD6, CLCN7, CNIH3, CTNNB1, CYTH3, DOCK7, EDNRB, ENTHD1, EPG5, ETV5, FARP2, FBXO7,
FCRLA, FMN1, GNPTAB, GPR137B, GPR143, GPR180, HPS4, HPS5, IGSF3, IRF4, LIMD1, LYST, LZTS1, MAGEC1, MAGEC2, MCOLN3, MFSD12, MINAR1, MITF, MLANA, MOK, MORC1, MYEF2, MYO5A, NPC1,
NSG1, OSTM1, PAG1, PAX3, PBRM1, PHACTR1, PIGF, PLXNA1, PLXNC1, PMEL, POLR3G, PPT2, PRAME, PRDM7, PRKD3, QPCT, RHOQ, SCML4, SDCBP, SGCD, SH3TC2, SHC4, SLC24A5, SLC45A2, SLC6A15,
SNCA, SOX10, ST3GAL4, ST3GAL6, STAM, STEAP1B, STX3, STX7, TBC1D7, TDRD3, TEKTIP1, TFAP2A, TRIM51, TRPM1, TRPV2, TYR, UBL3, USP48, VAT1, WDFY1, WIPI1, ZFYVE16, ZNF106, ZNF280A, ZNF697
